Organism: Homo sapiens
Source: Harmonizome dataset HPO Gene-Disease Associations
Set type: phenotype
Association: gene-phenotype associations by mapping disease genes to disease phenotypes
Measurement: association by data aggregation

Genes (7):
CANT1, LMBR1, TWIST1, KIF7, RAB23, HYLS1, CREBBP

Gene set: duplication of phalanx of toe
Partial/complete duplication of one or more phalanx of toe. (Human Phenotype Ontology, HP_0010181)
Link: http://compbio.charite.de/hpoweb/showterm?id=HP:0010181
